# positive regulation of ER to Golgi vesicle-mediated transport

Organism: Rattus norvegicus
Source: Gene Ontology annotations
Aspect: biological process
Evidence codes: IEA electronic annotation; IMP mutant phenotype; ISO sequence orthology

Any process that activates or increases the frequency, rate or extent of ER to Golgi vesicle-mediated transport.

Genes annotated directly (5):
- Arf1 (ARF GTPase 1): involved in, IMP PMID:15618550
- Pgap1 (post-GPI attachment to proteins inositol deacylase 1): involved in, IMP PMID:14734546
- Sorl1 (sortilin related receptor 1): involved in, IEA; ISO
- Stx18 (syntaxin 18): involved in, ISO
- Tbc1d20 (TBC1 domain family, member 20): involved in, ISO

Identifier: GO:1902953
Synonyms: positive regulation of endoplasmic reticulum to Golgi transport; positive regulation of endoplasmic reticulum to Golgi vesicle-mediated transport; positive regulation of ER to Golgi transport; positive regulation of rough endoplasmic reticulum to cis-Golgi transport; positive regulation of rough endoplasmic reticulum to cis-Golgi vesicle-mediated transport; positive regulation of rough ER to cis-Golgi transport
Parent terms: is a positive regulation of intracellular transport; is a regulation of ER to Golgi vesicle-mediated transport
Regulates: positively regulates endoplasmic reticulum to Golgi vesicle-mediated transport
